# ciliary rootlet

Organism: Homo sapiens
Source: Harmonizome dataset COMPARTMENTS Curated Protein Localization Evidence Scores
Set type: cellular component
Association: protein-cellular component associations by integrating evidence from manual literature curation
Measurement: association by literature curation

A cytoskeleton-like structure, originating from the basal body at the proximal end of a cilium, and extending proximally toward the cell nucleus. Rootlets are typically 80-100 nm in diameter and contain cross striae distributed at regular intervals of approximately 55-70 nm. (Gene Ontology, GO_0035253)

Genes (8):
- RAB28 (RAB28, member RAS oncogene family)
- CROCC (ciliary rootlet coiled-coil, rootletin)
- PSEN2 (presenilin 2)
- PSEN1 (presenilin 1)
- KLC2 (kinesin light chain 2)
- KLC3 (kinesin light chain 3)
- APP (amyloid beta precursor protein)
- KIF5B (kinesin family member 5B)
